Organism: Homo sapiens
Source: miEAA, miRPathDB WikiPathways mature

microRNAs (86):
hsa-miR-124-3p, hsa-miR-1255a, hsa-miR-1255b-5p, hsa-miR-126-3p, hsa-miR-1268a, hsa-miR-1268b, hsa-miR-133b, hsa-miR-135a-5p, hsa-miR-138-5p, hsa-miR-139-5p, hsa-miR-142-5p, hsa-miR-143-3p, hsa-miR-144-5p, hsa-miR-145-5p, hsa-miR-146a-5p, hsa-miR-148a-5p, hsa-miR-184, hsa-miR-195-5p, hsa-miR-196b-3p, hsa-miR-199a-3p, hsa-miR-199a-5p, hsa-miR-19a-3p, hsa-miR-200b-3p, hsa-miR-200c-3p, hsa-miR-203a-3p,
hsa-miR-2054, hsa-miR-2117, hsa-miR-214-3p, hsa-miR-224-5p, hsa-miR-27a-5p, hsa-miR-28-5p, hsa-miR-29a-3p, hsa-miR-29b-3p, hsa-miR-29c-3p, hsa-miR-30a-5p, hsa-miR-30c-5p, hsa-miR-3115, hsa-miR-330-5p, hsa-miR-33b-5p, hsa-miR-34a-5p, hsa-miR-34c-5p, hsa-miR-3609, hsa-miR-378a-3p, hsa-miR-378b, hsa-miR-378c, hsa-miR-378d, hsa-miR-378e, hsa-miR-378f, hsa-miR-378h, hsa-miR-378i,
hsa-miR-422a, hsa-miR-424-5p, hsa-miR-425-3p, hsa-miR-4260, hsa-miR-4261, hsa-miR-429, hsa-miR-4292, hsa-miR-449a, hsa-miR-450a-2-3p, hsa-miR-451a, hsa-miR-4632-3p, hsa-miR-4753-5p, hsa-miR-4799-5p, hsa-miR-494-3p, hsa-miR-497-5p, hsa-miR-5000-5p, hsa-miR-5089-3p, hsa-miR-541-5p, hsa-miR-5572, hsa-miR-561-5p, hsa-miR-5692b, hsa-miR-5692c, hsa-miR-580-5p, hsa-miR-584-5p, hsa-miR-585-3p,
hsa-miR-625-3p, hsa-miR-663a, hsa-miR-668-3p, hsa-miR-6744-5p, hsa-miR-6793-5p, hsa-miR-6802-5p, hsa-miR-6827-3p, hsa-miR-6846-3p, hsa-miR-7-5p, hsa-miR-708-5p, hsa-miR-9-3p

microRNA set: Integrin-mediated Cell Adhesion
